pi-body
Xenopus tropicalis, Gene Ontology annotations

A P granule that contains the PIWIL2-TDRD1 module, a set of proteins that act in the primary piRNA pathway. The pi-body corresponds to the cementing material between mitochondria found in gonocytes.

Identifier: GO:0071546
Synonyms: intermitochondrial cement
Parent terms: is a P granule
Aspect: cellular component
Evidence codes: IBA biological aspect of ancestor; ISS sequence or structural similarity

Genes annotated directly (3):
- asz1 (ankyrin repeat, SAM and basic leucine zipper domain containing 1): is active in, IBA
- piwil2 (piwi-like RNA-mediated gene silencing 2): located in, ISS
- tdrd5 (tudor domain containing 5): located in, ISS
